Organism: Mus musculus
Source: singleCellBase
Tissue: Yolk sac

Markers, PMID 33207205 (5):
- Ccl17 (C-C motif chemokine ligand 17)
- Epor (erythropoietin receptor)
- Hba-x (hemoglobin X, alpha-like embryonic chain in Hba complex)
- Muc13 (mucin 13, epithelial transmembrane)
- Ntrn4it1 (netrin 4, intronic transcript 1)

Markers, PMID 33207205 (3):
Hba-x, Hbb-y, Hbb-bh1

Cell type: Erythroid cells, Yolk sac
Subtypes: Primitive erythroid cells
Papers: Requisite Chromatin Remodeling for Myeloid and Erythroid Lineage Differentiation from Erythromyeloid Progenitors
